RASGRF1 (Homo sapiens): relations recorded in curated interaction databases

RASGRF1 interacts with CEBPA (IntAct/BioGRID) [PMID 21988832]; EHD4 (IntAct/BioGRID) [PMID 21988832]; GRIN2B (BioGRID) [PMID 14622581]; GRK2 (IntAct/BioGRID) [PMID 21988832]; HRAS (BioGRID) [PMID 9154803]; MARK3 (BioGRID) [PMID 9543386]; MDM2 (IntAct) [PMID 20195357]; NTRK1 (HPRD) [PMID 15513915]; NTRK2 (HPRD) [PMID 15513915]; NTRK3 (HPRD) [PMID 15513915]; PALM (IntAct/BioGRID) [PMID 30021884]; PLK1 (IntAct) [PMID 16753148]; PPP1R9B (BioGRID) [PMID 12531897]; PRKACA (HPRD) [PMID 12538592]; RAC1 (HPRD) [PMID 10220378]; RHOA (HPRD) [PMID 10220378]; RRAS2 (HPRD) [PMID 12384139]; SNRNP70 (IntAct/BioGRID) [PMID 21988832]; SRC (BioGRID) [PMID 11389730]; SRPK2 (BioGRID) [PMID 26167880]; TNK2 (HPRD) [PMID 10882715]; TP53 (IntAct) [PMID 16753148]; USP48 (BioGRID) [PMID 36607699]; USP8 (HPRD) [PMID 11500497]; YWHAB (BioGRID) [PMID 9543386].
RASGRF1 interacts with YWHAE (HPRD) [PMID 11533041].